Poly [ADP-ribose] polymerase (PARP)
Therapeutic Target Database, successful target

Synonyms: Poly-ADP-ribose polymerase

Drugs by highest clinical status
Approved: Rucaparib (modulator); Talazoparib (inhibitor); Olaparib (modulator)
Phase 3: MK-4827 (modulator); BSI-201 (modulator); Rubraca rucaparib (inhibitor); ABT-888 (modulator); INO-1001 (modulator)
Phase 2: E7016 (modulator); AZD9574; BGP-15 (modulator); BGB-290 (inhibitor); 2X-121 (inhibitor)
Phase 1/2: CEP-9722 (modulator)
Phase 1: ABT-767 (modulator); MP-124 (modulator)
Patented: PMID27841036-Compound-24 (inhibitor); PMID27841036-Compound-23 (inhibitor); PMID27841036-Compound-V (inhibitor); PMID27841036-Compound-38 (inhibitor); Dihydropyrido phthalazinone derivative 4 (inhibitor); Phthalazine derivative 1 (inhibitor); Phthalazine derivative 2 (inhibitor); PMID27841036-Compound-XI (inhibitor); PMID27841036-Compound-XVII (inhibitor); Tetra/penta-cyclic pyridophthalazinone derivative 1 (inhibitor); PMID27841036-Compound-36 (inhibitor); 7-azaindole derivative 9 (inhibitor); Dihydrodiazepinocarbazolone derivative 2 (inhibitor); Dihydropyrido phthalazinone derivative 3 (inhibitor); Aza-phenalene-3-ketone derivative 1 (inhibitor)
Discontinued in Phase 1: ONO-2231 (modulator)
